TWIST2 (twist family bHLH transcription factor 2)
Homo sapiens, ChEA3 tissue library, heart

Content: genes co-expressed with the factor in samples of this tissue

Co-expressed genes (300):
AOX1, COL6A1, COL6A2, SRPX, COL6A3, GDF5, STEAP1, AHR, SIX2, CHST2, GJD3, KCNS2, OSR2, SNED1, EPS8, IL13RA2, SMARCD2, CSF1, SVEP1, FAM20C, NPTX2, PPL, CALHM2, B3GNT9, HGF,
G6PD, TIMP1, GAS1, TNFRSF1A, XPNPEP2, FBLN2, LRP1, CPD, CHI3L1, CAVIN3, CA12, CHST1, IL1R1, CNR1, MAN2B1, C2CD4D, SBSN, ADAMTS2, SLC41A2, GGTLC4P, VAX2, PCDHGA12, RPS6KA2, EHD2, CLEC11A,
SLC66A1LP, AC073621.2, PNMA2, MYC, C7, EVC, MVP, GLIS1, RCN3, STK17B, PCSK1, EMILIN1, TRAM2, TBC1D16, CCDC71L, LAMC1, THEM5, SRPX2, CLMP, SELENOM, PTGER2, DPYSL2, MXRA8, SUSD2, OAF,
SHC1, CTSL, LAMB1, UNC93B1, AADAC, APOE, PRR7, AP2A1, TRPS1, NID1, SARDH, RAC2, ADORA2B, ATL3, LGALS1, LOXL1, MELTF, SLC2A10, PHETA2, VGLL3, ABCC1, AKR1C3, HRH1, PID1, LMNA,
TSPAN4, NUMBL, LRRC17, EDEM1, EPHX1, WFDC3, KCNS1, BLOC1S3, LTBR, VKORC1, TRADD, SLC25A43, SLC38A10, SLC45A1, GCLM, CDC42EP2, IGFBP6, COL5A2, CUL4B, NAGLU, VASN, IGFBP4, ROM1, HPS6, FRMD8,
TM9SF1, CLDN23, AQP5, RGS20, THAP12P7, CERCAM, H6PD, P4HB, ALG1, CHI3L2, TMEM165, COL5A1, IL10RB, NHLRC4, EFEMP1, SCARF2, GFPT2, YDJC, CFAP300, AC006538.4, DKK1, DSEL, SLC66A3, CD248, GLT8D2,
BNIP3L, TPBG, TSPO, HTRA1, RP11-301A5.2, ALG1L6P, QSOX1, PLA2G4A, TMEM250, CORO2B, SLC38A2, PCOLCE, MMP17, IL6ST, RAB8B, MEIS3P1, H2AJ, NNMT, SSC5D, AC092664.1, TXNRD1, TRIM38, EVA1B, SLC35E1P1, TNFRSF21,
COPS8, JADE2, SEC61A1, MMP19, ATP13A1, NAGPA, ABC13-48559800H2.1, GLIS3, INSYN2B, NXPH4, AC098614.2, IFI16, ANGPTL4, EGFR, RASA3, SPON2, GPRIN1, NQO1, C3, KIF7, ATP8B2, UBA52P6, TMEM115, IRAK1, HSPG2,
GGN, FAM53A, SGPP1, PCDHGB5, TMEM243, PDGFRB, GGT5, OSMR, SOAT1, HMCN1, CHIC2, PLSCR4, MAN1A1, SNX9, FNDC4, COL4A4, RBCK1, VWCE, ANKRD35, DYNLT4, CYB561, ZMAT3, FBN1, HIF1A, COL3A1,
DPYD, ANGPT2, TMSB10, RRBP1, TNFSF11, TWF1, NUDT18, IDUA, FN1, ADCY3, MRC2, TBC1D9B, COMT, ARPC1B, ASL, RIN1, SLC26A1, SNAI2, SLC9D1, PAPSS2, CAVIN1, SLC52A2, FEZ1, LRRC8E, PAMR1,
SNTB2, BOK, PYCARD, DDR2, SERPINA3, IKBIP, SPHK1, CDC42EP5, ABHD15, TGFBR2, GNG12, CD44, NADK, ADRA2A, ERFE, HTR7P1, NHLRC1, SLC35F6, PCDH18, ALDH1L2, INMT, AMOTL2, DNAAF8, CGREF1, SNX33,
FBXL8, PLPPR2, ANKRD22, PML, PAPPA, OSBPL5, MPG, S100A3, SYDE1, MAN2B2, YAP1P1, NAIF1, IER5L, NIBAN2, PC, KIRREL1, TSSK5P, SURF4, CYTH3, C1R, PLBD2, CYP26B1, TRNP1, RUNX1, LXN
